GO term: L-proline catabolic process
Species: Candida dubliniensis CD36
Database: Gene Ontology annotations
Description: The chemical reactions and pathways resulting in the breakdown of L-proline.
Identifier: GO:0006562
Synonyms: proline breakdown; proline catabolism; proline degradation
Parent terms: is a L-proline metabolic process; is a amino acid catabolic process; is a proteinogenic amino acid catabolic process
Aspect: biological process
Evidence codes: IEA electronic annotation

Genes annotated directly (1):
- PUT1 (proline dehydrogenase): acts upstream of or within, IEA
